Organism: Xenopus laevis
Source: Alliance of Genome Resources disease annotations
Evidence codes: IEA electronic annotation

Associated genes (1):
- nit1.S (nitrilase 1 S homeolog): implicated via orthology, IEA based on NIT1 (Hsa)

Disease: brain small vessel disease 4
A brain small vessel disease characterized by schemic and/or hemorrhagic events in the brain that result in neurologic symptoms and deficits, progressive movement disorders, gait abnormalities, dysarthria, and cognitive decline that has material basis in homozygous or compound heterozygous mutation in the NIT1 gene on chromosome 1q23.
Identifier: DOID:0061234
Synonyms: BSVD4
Parent terms: is a autosomal recessive disease; is a brain small vessel disease
